HERC2 (Homo sapiens): relations recorded in curated interaction databases

HERC2 interacts with ABCF1 (BioGRID) [PMID 29511261]; ABR (BioGRID) [PMID 25476789]; AEBP1 (BioGRID) [PMID 29511261]; AGAP3 (BioGRID) [PMID 25476789]; AIPL1 (BioGRID) [PMID 33961781]; AKAP17A (BioGRID) [PMID 29511261]; AKAP9 (BioGRID) [PMID 25476789]; AP3D1 (BioGRID) [PMID 29511261]; AP3S2 (BioGRID) [PMID 29511261]; APBA2 (IntAct/BioGRID) [PMID 28514442, 33961781]; APBB1 (IntAct/BioGRID) [PMID 28514442, 33961781]; AQR (BioGRID) [PMID 29511261]; ARAF (BioGRID) [PMID 25476789]; ARGLU1 (BioGRID) [PMID 29511261]; ARHGEF5 (BioGRID) [PMID 25476789]; ARID3A (IntAct/BioGRID) [PMID 28514442, 33961781]; ARNT (BioGRID) [PMID 25476789]; ASAH1 (BioGRID) [PMID 25476789]; ASPM (BioGRID) [PMID 25476789]; ATOH1 (BioGRID) [PMID 27542412]; ATP4A (BioGRID) [PMID 25476789]; ATRIP (BioGRID) [PMID 21775519]; AURKA (BioGRID) [PMID 32989298]; AURKB (IntAct/BioGRID) [PMID 25476789, 32707033]; BARD1 (BioGRID) [PMID 30279242].
HERC2 interacts with BDKRB2 (IntAct/BioGRID) [PMID 28298427]; BICD1 (BioGRID) [PMID 25476789, 28718761]; BICD2 (BioGRID) [PMID 25476789, 28718761, 33961781]; BIRC6 (IntAct/BioGRID) [PMID 25476789, 26186194, 28514442]; BLM (BioGRID) [PMID 30279242]; BLMH (BioGRID) [PMID 25476789]; BMI1 (IntAct) [PMID 34316702]; BRCA1 (BioGRID) [PMID 20631078, 25480944, 30279242]; BRD4 (BioGRID) [PMID 30554943]; BTF3 (BioGRID) [PMID 33644029]; BUB3 (BioGRID) [PMID 29511261]; C2CD6 (BioGRID) [PMID 33961781]; C5AR2 (IntAct/BioGRID) [PMID 28298427]; CAD (BioGRID) [PMID 29511261]; CALM1 (BioGRID) [PMID 15840729]; CALM2 (BioGRID) [PMID 15840729]; CALM3 (BioGRID) [PMID 15840729]; CAMSAP1 (IntAct) [PMID 29426014]; CAVIN1 (BioGRID) [PMID 33961781]; CBX2 (BioGRID) [PMID 25476789]; CCDC136 (IntAct/BioGRID) [PMID 28514442, 33961781]; CCDC180 (IntAct) [PMID 29426014]; CCDC186 (BioGRID) [PMID 25476789]; CCDC22 (BioGRID) [PMID 25476789]; CCDC65 (IntAct/BioGRID) [PMID 28514442, 33961781].
HERC2 interacts with CCDC8 (BioGRID) [PMID 24711643]; CCDC88A (IntAct/BioGRID) [PMID 26186194, 28514442]; CCNF (BioGRID) [PMID 36114006]; CCNK (BioGRID) [PMID 29511261]; CCNL1 (BioGRID) [PMID 29511261]; CCP110 (BioGRID) [PMID 22261722]; CDC25C (BioGRID) [PMID 25476789]; CDC42 (IntAct/BioGRID) [PMID 20936779]; CDK12 (BioGRID) [PMID 29511261]; CDK8 (IntAct/BioGRID) [PMID 23602568]; CDR2 (BioGRID) [PMID 33961781]; CEP104 (IntAct/BioGRID) [PMID 26638075]; CEP135 (BioGRID) [PMID 34079125]; CEP162 (IntAct/BioGRID) [PMID 26638075]; CEP170 (IntAct/BioGRID) [PMID 22261722, 25476789, 29426014, 35709258]; CEP250 (BioGRID) [PMID 23443559]; CEP290 (IntAct/BioGRID) [PMID 26638075]; CFAP20 (BioGRID) [PMID 29511261]; CFTR (IntAct) [PMID 36012204]; CHCHD3 (IntAct) [PMID 29426014]; CHERP (BioGRID) [PMID 29511261]; CHMP4B (IntAct/BioGRID) [PMID 26496610]; CKAP2 (BioGRID) [PMID 35271311]; CLEC16A (BioGRID) [PMID 36538041]; CLK2 (BioGRID) [PMID 29511261].
HERC2 interacts with CLPP (BioGRID) [PMID 32628020, 33961781]; CLSPN (BioGRID) [PMID 21775519, 25326330]; CLTA (BioGRID) [PMID 29511261]; CLTC (BioGRID) [PMID 29511261]; CLXN (BioGRID) [PMID 33961781]; COPA (IntAct/BioGRID) [PMID 25476789, 29426014]; COPB2 (IntAct/BioGRID) [PMID 25476789, 29426014]; COPE (BioGRID) [PMID 25476789]; COPG1 (BioGRID) [PMID 25476789]; COPG2 (BioGRID) [PMID 25476789]; COPZ1 (BioGRID) [PMID 25476789]; CPT1A (BioGRID) [PMID 25476789]; CST4 (BioGRID) [PMID 25476789]; CSTA (BioGRID) [PMID 25476789]; CTNNA1 (IntAct/BioGRID) [PMID 25476789, 29426014, 34079125]; CTNNB1 (BioGRID) [PMID 25476789, 30279242]; CYLD (BioGRID) [PMID 31067453]; DBNL (IntAct/BioGRID) [PMID 17353931, 26186194, 28514442, 33961781]; DDR2 (IntAct/BioGRID) [PMID 35384245]; DDX1 (BioGRID) [PMID 29511261]; DDX39A (BioGRID) [PMID 29511261]; DDX39B (BioGRID) [PMID 29511261]; DDX41 (BioGRID) [PMID 29511261]; DDX46 (BioGRID) [PMID 29511261]; DHX15 (BioGRID) [PMID 29511261].
HERC2 interacts with DISC1 (IntAct/BioGRID) [PMID 17043677, 31413325, 33961781]; DKC1 (BioGRID) [PMID 29511261]; DNAAF10 (BioGRID) [PMID 25476789]; DNAJA1 (IntAct/BioGRID) [PMID 26186194, 28514442, 33961781]; DNAJB5 (IntAct/BioGRID) [PMID 26186194, 28514442]; DNAJB8 (BioGRID) [PMID 33957083]; DNAJC28 (BioGRID) [PMID 33957083]; DNAJC7 (BioGRID) [PMID 33957083]; DPT (IntAct) [PMID 29426014]; DPY30 (BioGRID) [PMID 29511261]; DUSP26 (IntAct/BioGRID) [PMID 27880917]; ECH1 (BioGRID) [PMID 33961781]; ECI2 (IntAct/BioGRID) [PMID 22261722, 29426014]; EGFR (BioGRID) [PMID 28065597]; EHD4 (BioGRID) [PMID 29511261]; EIF3A (IntAct/BioGRID) [PMID 25476789, 29426014, 30279242]; EIF3B (IntAct/BioGRID) [PMID 25476789, 29426014, 30279242]; EIF3C (IntAct/BioGRID) [PMID 25476789, 29426014, 30279242, 33961781]; EIF3D (IntAct/BioGRID) [PMID 25476789, 29426014, 30279242, 33961781]; EIF3E (IntAct/BioGRID) [PMID 25476789, 29426014, 30279242]; EIF3F (IntAct/BioGRID) [PMID 29426014, 30279242]; EIF3G (IntAct/BioGRID) [PMID 25476789, 29426014, 30279242]; EIF3H (IntAct/BioGRID) [PMID 25476789, 29426014, 30279242]; EIF3I (IntAct/BioGRID) [PMID 25476789, 26186194, 29426014, 30279242]; EIF3K (IntAct/BioGRID) [PMID 25476789, 29426014, 30279242].
HERC2 interacts with EIF3L (IntAct/BioGRID) [PMID 25476789, 29426014, 30279242, 33961781]; EIF3M (IntAct/BioGRID) [PMID 25476789, 29426014, 30279242]; EIF4A3 (BioGRID) [PMID 29511261]; EIF4G1 (IntAct/BioGRID) [PMID 25476789, 29426014]; EIF5B (BioGRID) [PMID 29511261]; EME1 (IntAct/BioGRID) [PMID 25476789, 29426014]; ENPP1 (BioGRID) [PMID 25476789]; ENTREP1 (IntAct) [PMID 34927784]; ENY2 (BioGRID) [PMID 29511261]; EPCAM (BioGRID) [PMID 25476789]; EPHA7 (BioGRID) [PMID 25476789]; ERCC1 (DIP) [PMID 26503038]; ERCC4 (DIP) [PMID 26503038]; ERG (BioGRID) [PMID 27626314]; ERLIN2 (BioGRID) [PMID 29511261]; ESR1 (IntAct/BioGRID) [PMID 31527615]; ESR2 (BioGRID) [PMID 29509190]; ETAA1 (BioGRID) [PMID 25476789]; ETFA (BioGRID) [PMID 26344197]; EXD2 (BioGRID) [PMID 25476789]; FAM83H (BioGRID) [PMID 26186194]; FAM98A (IntAct/BioGRID) [PMID 28514442, 33961781]; FARP2 (IntAct/BioGRID) [PMID 28514442, 33961781]; FASTKD5 (BioGRID) [PMID 25476789]; FBXL5 (IntAct/BioGRID) [PMID 24778179, 28514442, 30279242, 33961781].
HERC2 interacts with FBXW7 (BioGRID) [PMID 29346117]; FDFT1 (BioGRID) [PMID 25476789]; FEZF1 (BioGRID) [PMID 33961781]; FHOD3 (BioGRID) [PMID 25476789]; FLII (BioGRID) [PMID 25476789]; FLNA (IntAct) [PMID 29426014]; FNDC3A (BioGRID) [PMID 25476789]; FTH1 (IntAct/BioGRID) [PMID 25476789, 29426014]; FTL (IntAct/BioGRID) [PMID 25476789, 29426014]; GAR1 (BioGRID) [PMID 29511261]; GCC2 (BioGRID) [PMID 25476789]; GCG (BioGRID) [PMID 33961781]; GCN1 (IntAct) [PMID 29426014]; GET4 (BioGRID) [PMID 26186194]; GLYR1 (BioGRID) [PMID 29511261]; GNA13 (BioGRID) [PMID 25476789]; GNAS (IntAct/BioGRID) [PMID 25476789, 29426014]; GRIN2A (BioGRID) [PMID 33961781]; GSK3B (BioGRID) [PMID 34729304]; GTF3C2 (BioGRID) [PMID 25476789]; GTSE1 (IntAct/BioGRID) [PMID 26496610]; H3-3A (BioGRID) [PMID 29511261, 36089195]; H3-3B (BioGRID) [PMID 29511261, 36089195]; H3-4 (BioGRID) [PMID 29511261]; H3-5 (BioGRID) [PMID 29511261].
HERC2 interacts with HDLBP (BioGRID) [PMID 36244648]; HERC1 (BioGRID) [PMID 25476789]; HERC3 (BioGRID) [PMID 26186194]; HIGD1A (BioGRID) [PMID 29511261]; HLA-A (BioGRID) [PMID 25476789]; HLA-E (BioGRID) [PMID 25476789]; HM13 (BioGRID) [PMID 25476789]; HNRNPH1 (BioGRID) [PMID 29511261]; HOOK1 (IntAct/BioGRID) [PMID 26186194, 28514442]; HOXD13 (BioGRID) [PMID 26186194]; HPS3 (BioGRID) [PMID 25476789]; HPS5 (BioGRID) [PMID 25476789]; HSD17B12 (BioGRID) [PMID 29511261]; HSDL2 (IntAct/BioGRID) [PMID 28514442, 33961781]; INPP4A (BioGRID) [PMID 26344197]; IPO11 (BioGRID) [PMID 29511261]; ITPR2 (BioGRID) [PMID 25476789]; KIF15 (BioGRID) [PMID 29511261]; KIF20A (IntAct/BioGRID) [PMID 25476789, 26496610]; KIF2B (BioGRID) [PMID 33961781]; KIFC3 (IntAct/BioGRID) [PMID 26496610]; KLHDC4 (BioGRID) [PMID 29511261]; KMT2D (BioGRID) [PMID 25476789]; KNOP1 (IntAct/BioGRID) [PMID 28514442, 33961781]; KRT17 (IntAct) [PMID 29426014].
HERC2 interacts with KRT2 (BioGRID) [PMID 33961781]; KRT6B (IntAct) [PMID 29426014]; KRT6C (IntAct) [PMID 29426014]; KRT77 (IntAct) [PMID 29426014]; KRT80 (BioGRID) [PMID 25476789]; KTN1 (BioGRID) [PMID 22261722]; LACTB (BioGRID) [PMID 25476789]; LAMP2 (BioGRID) [PMID 34079125]; LCP1 (BioGRID) [PMID 25476789]; LGALS3BP (IntAct/BioGRID) [PMID 28514442, 33961781]; LMNA (IntAct/BioGRID) [PMID 25476789, 29426014]; LMNB1 (BioGRID) [PMID 29511261]; LMNB2 (BioGRID) [PMID 25476789]; LRPPRC (IntAct) [PMID 29426014]; LRRC31 (BioGRID) [PMID 33005030]; LRRK2 (BioGRID) [PMID 26355680]; LUC7L (BioGRID) [PMID 29511261]; LUC7L2 (BioGRID) [PMID 29511261]; LUC7L3 (BioGRID) [PMID 29511261]; MAGEA9 (BioGRID) [PMID 33961781]; MAGEA9B (BioGRID) [PMID 33961781]; MAGOHB (BioGRID) [PMID 29511261]; MAP1LC3B (IntAct) [PMID 20562859]; MAP4 (BioGRID) [PMID 35271311]; MAP7 (BioGRID) [PMID 33961781].
HERC2 interacts with MAP7D2 (IntAct/BioGRID) [PMID 28514442, 33961781]; MAPK6 (IntAct/BioGRID) [PMID 23602568, 26972000, 28514442, 29426014, 30279242, 32707033 and 1 more]; MAPKAPK3 (IntAct/BioGRID) [PMID 32707033]; MAPKAPK5 (IntAct/BioGRID) [PMID 32707033]; MAPRE1 (BioGRID) [PMID 35271311]; MARK2 (IntAct/BioGRID) [PMID 26496610]; MAVS (BioGRID) [PMID 25476789]; MDC1 (BioGRID) [PMID 20023648]; MDM2 (BioGRID) [PMID 31665549]; MED1 (BioGRID) [PMID 29511261]; MED10 (BioGRID) [PMID 29511261]; MED14 (BioGRID) [PMID 29511261]; MED17 (BioGRID) [PMID 29511261]; MED19 (BioGRID) [PMID 29511261]; MED30 (BioGRID) [PMID 29511261]; MED4 (BioGRID) [PMID 29511261]; MINDY1 (BioGRID) [PMID 26186194]; MIOS (IntAct/BioGRID) [PMID 25476789, 29426014]; MKI67 (IntAct) [PMID 29426014]; MLEC (BioGRID) [PMID 25476789]; MLF2 (BioGRID) [PMID 25476789]; MPDU1 (IntAct/BioGRID) [PMID 17353931]; MRFAP1L1 (BioGRID) [PMID 33961781]; MRPL10 (BioGRID) [PMID 33961781]; MRPL12 (BioGRID) [PMID 33961781].
HERC2 interacts with MRPL18 (BioGRID) [PMID 33961781]; MRPL30 (BioGRID) [PMID 33961781]; MRPL53 (BioGRID) [PMID 33961781]; MRPS30 (BioGRID) [PMID 33961781]; MTCL2 (BioGRID) [PMID 25476789]; MTMR3 (BioGRID) [PMID 25476789]; MUS81 (BioGRID) [PMID 25476789]; MYC (BIND/BioGRID) [PMID 12808131, 29467282]; MYO9B (BioGRID) [PMID 25476789]; NAT10 (BioGRID) [PMID 29511261, 33961781]; NCCRP1 (BioGRID) [PMID 25476789]; NCKAP5 (BioGRID) [PMID 33961781]; NCL (BioGRID) [PMID 29511261]; NCOA4 (IntAct/BioGRID) [PMID 25476789, 26436293, 28514442, 29426014, 30279242]; NDC80 (BioGRID) [PMID 34079125]; NEK11 (BioGRID) [PMID 25476789]; NEK4 (IntAct/BioGRID) [PMID 25798074]; NEURL4 (IntAct/BioGRID) [PMID 22261722, 25476789, 28977907, 29426014, 29511261, 30279242 and 1 more]; NHLRC2 (BioGRID) [PMID 31594818]; NIN (BioGRID) [PMID 25476789]; NKAP (BioGRID) [PMID 29511261]; NOP10 (BioGRID) [PMID 29511261]; NPRL2 (BioGRID) [PMID 25480944]; NUDCD2 (IntAct/BioGRID) [PMID 25476789, 29426014, 31427565]; NUF2 (BioGRID) [PMID 33961781].
HERC2 interacts with NUP153 (BioGRID) [PMID 25476789]; OBSL1 (BioGRID) [PMID 25476789]; OCRL (IntAct/BioGRID) [PMID 25476789, 29426014]; ODAD3 (BioGRID) [PMID 26186194]; PABPC1 (BioGRID) [PMID 29511261]; PABPC4 (BioGRID) [PMID 29511261]; PAXBP1 (BioGRID) [PMID 29511261]; PCBP1 (BioGRID) [PMID 29511261]; PCM1 (IntAct/BioGRID) [PMID 25476789, 26638075, 29426014]; PDE9A (IntAct) [PMID 35914814]; PDGFD (BioGRID) [PMID 33961781]; PELI1 (BioGRID) [PMID 30987826]; PELP1 (BioGRID) [PMID 25476789]; PEX1 (BioGRID) [PMID 25476789]; PFDN4 (IntAct) [PMID 29426014]; PHKA1 (IntAct/BioGRID) [PMID 25476789, 29426014]; PHKA2 (IntAct/BioGRID) [PMID 25476789, 29426014]; PHKB (IntAct/BioGRID) [PMID 25476789, 29426014]; PHKG2 (IntAct/BioGRID) [PMID 25476789, 29426014]; PIAS4 (BioGRID) [PMID 22508508]; PKIA (BioGRID) [PMID 25476789]; PLEC (BioGRID) [PMID 29511261]; PLEKHA4 (BioGRID) [PMID 31091453]; PMCH (BioGRID) [PMID 33961781]; PMEL (BioGRID) [PMID 29511261].
HERC2 interacts with PMS1 (BioGRID) [PMID 17148452]; PNMA2 (BioGRID) [PMID 33961781]; POLR1F (BioGRID) [PMID 29511261]; PPIG (BioGRID) [PMID 29511261]; PPL (BioGRID) [PMID 33961781]; PPM1B (BioGRID) [PMID 25476789]; PRIMPOL (IntAct/BioGRID) [PMID 28514442, 33961781]; PRKAR2B (BioGRID) [PMID 25476789]; PRKDC (DIP) [PMID 20304803]; PRPF19 (DIP) [PMID 26503038]; PRPF38B (BioGRID) [PMID 29511261]; PRPF40A (BioGRID) [PMID 29511261]; PRR14L (BioGRID) [PMID 25476789]; PSMB4 (BioGRID) [PMID 25476789]; PSMC1 (IntAct/BioGRID) [PMID 26496610]; PSMC2 (BioGRID) [PMID 33961781]; PSMC4 (BioGRID) [PMID 33961781]; PSMD1 (BioGRID) [PMID 25476789]; PSMD10 (BioGRID) [PMID 33961781]; PSMD11 (BioGRID) [PMID 25476789]; PSMD14 (BioGRID) [PMID 24743594]; PSMD2 (BioGRID) [PMID 33961781]; PTDSS1 (BioGRID) [PMID 29511261]; PTPN1 (BioGRID) [PMID 25476789]; PUF60 (BioGRID) [PMID 29511261].
HERC2 interacts with RAB34 (BioGRID) [PMID 25476789]; RAB5A (BioGRID) [PMID 26355680]; RAB5B (BioGRID) [PMID 26355680]; RABEP1 (IntAct/BioGRID) [PMID 26186194, 28514442]; RADX (BioGRID) [PMID 25476789]; RAF1 (BioGRID) [PMID 25476789, 36244648]; RB1CC1 (BioGRID) [PMID 34226595]; RBM25 (BioGRID) [PMID 29511261]; RBM39 (BioGRID) [PMID 29511261]; RER1 (BioGRID) [PMID 25476789]; RET (BioGRID) [PMID 25476789, 26638075]; RIC8A (BioGRID) [PMID 25476789]; RIPK1 (BioGRID) [PMID 26186194]; RMI1 (BioGRID) [PMID 30279242]; RMI2 (BioGRID) [PMID 30279242]; RNF11 (BIND/HPRD) [PMID 15231748]; RNF115 (IntAct/BioGRID) [PMID 26186194, 28514442]; RNF166 (IntAct/BioGRID) [PMID 26186194, 28514442]; RNF168 (BioGRID) [PMID 20023648]; RNF8 (IntAct/DIP/BioGRID) [PMID 20023648, 22508508, 22814251, 25305019, 26503038]; RNGTT (BioGRID) [PMID 25476789]; RNPS1 (BioGRID) [PMID 29511261]; RPA1 (DIP/BioGRID) [PMID 20304803, 22261722, 26474068, 30279242, 31582797]; RPA2 (DIP/BioGRID) [PMID 20304803, 30279242, 31582797]; RPA3 (BioGRID) [PMID 22261722, 30279242].
HERC2 interacts with RPL13 (IntAct/BioGRID) [PMID 30021884]; RPL22 (BioGRID) [PMID 29511261]; RPL30 (BioGRID) [PMID 29511261]; RPL35 (BioGRID) [PMID 29511261]; RPL35A (BioGRID) [PMID 29511261]; RPL7A (BioGRID) [PMID 29511261]; RPS19 (BioGRID) [PMID 29511261]; RPS24 (BioGRID) [PMID 33961781]; RPS9 (BioGRID) [PMID 29511261]; RUVBL2 (DIP) [PMID 26503038]; RYBP (IntAct/BioGRID) [PMID 26186194, 34316702]; SAMD3 (BioGRID) [PMID 33961781]; SARNP (BioGRID) [PMID 29511261]; SCO2 (BioGRID) [PMID 25476789]; SEC23IP (BioGRID) [PMID 22261722, 29511261]; SEH1L (IntAct) [PMID 29426014]; SELENOO (IntAct/BioGRID) [PMID 25476789, 29426014]; SENP1 (BioGRID) [PMID 25476789]; SET (IntAct) [PMID 29426014]; SFSWAP (BioGRID) [PMID 29511261]; SGO1 (BioGRID) [PMID 33961781]; SIRT1 (BioGRID) [PMID 27259994]; SIRT3 (IntAct/BioGRID) [PMID 19343720]; SIRT6 (BioGRID) [PMID 34244565]; SIRT7 (BioGRID) [PMID 22586326].
HERC2 interacts with SLC16A1 (BioGRID) [PMID 29511261]; SLC27A4 (BioGRID) [PMID 25476789]; SLC30A9 (BioGRID) [PMID 25476789]; SLFN11 (BioGRID) [PMID 33536335]; SMC3 (IntAct/BioGRID) [PMID 26496610]; SNAI1 (BioGRID) [PMID 29331416]; SNAPIN (BioGRID) [PMID 25476789]; SNRNP27 (BioGRID) [PMID 29511261]; SNX6 (BioGRID) [PMID 25476789]; SOST (IntAct/BioGRID) [PMID 28514442, 33961781]; SPECC1L (BioGRID) [PMID 25476789]; SPOUT1 (BioGRID) [PMID 29511261]; SPTLC2 (BioGRID) [PMID 25476789]; SPZ1 (IntAct/BioGRID) [PMID 26186194, 28514442, 33961781, 35140242]; SREK1 (BioGRID) [PMID 29511261]; SRGAP2 (BioGRID) [PMID 22261722, 29511261]; SRPK1 (BioGRID) [PMID 29511261]; SRRM1 (BioGRID) [PMID 29511261]; SRSF11 (BioGRID) [PMID 29511261]; SRSF4 (BioGRID) [PMID 29511261]; SSB (BioGRID) [PMID 29511261]; SSBP1 (BioGRID) [PMID 32877691, 33961781]; SSX2IP (BioGRID) [PMID 25476789]; STK11 (BioGRID) [PMID 27259994]; STK33 (BioGRID) [PMID 22451720].
HERC2 interacts with SURF4 (BioGRID) [PMID 29511261]; SUV39H1 (BioGRID) [PMID 36129980]; TAF1 (BIND/BioGRID) [PMID 12808131, 29511261]; TAF1L (BioGRID) [PMID 29511261]; TAF2 (BioGRID) [PMID 29511261]; TAF8 (BioGRID) [PMID 29511261]; TANK (BioGRID) [PMID 22261722]; TBK1 (BioGRID) [PMID 22261722]; TEX10 (BioGRID) [PMID 25476789, 29511261]; TFIP11 (BioGRID) [PMID 29511261]; THOC5 (BioGRID) [PMID 29511261]; THOC6 (BioGRID) [PMID 29511261]; TIPARP (BioGRID) [PMID 35439318]; TMA16 (BioGRID) [PMID 29511261]; TMEM33 (BioGRID) [PMID 29511261]; TNIP2 (BioGRID) [PMID 27609421]; TOP1 (BioGRID) [PMID 29511261]; TOP3A (BioGRID) [PMID 30279242]; TOP3B (BioGRID) [PMID 35748872]; TP53 (IntAct/BioGRID) [PMID 22653443, 24722987, 27259994, 28977907, 31665549]; TPR (DIP) [PMID 26503038]; TRIM25 (BioGRID) [PMID 29117863]; TRIM67 (BioGRID) [PMID 36215168]; TRMT2A (BioGRID) [PMID 25476789]; TTC3 (IntAct) [PMID 35914814].
HERC2 interacts with TUBA1C (BioGRID) [PMID 25476789]; TUBB3 (IntAct/BioGRID) [PMID 25476789, 29426014]; TUBB4B (BioGRID) [PMID 35271311]; TUBB6 (IntAct) [PMID 29426014]; TXLNG (BioGRID) [PMID 25476789]; U2AF1 (BioGRID) [PMID 29511261]; U2AF2 (BioGRID) [PMID 29511261]; U2SURP (BioGRID) [PMID 29511261]; UBC (BioGRID) [PMID 22508508, 28190767]; UBE2D1 (BioGRID) [PMID 27259994]; UBE2D2 (BioGRID) [PMID 29643511]; UBE2D3 (BioGRID) [PMID 20631078]; UBE2L3 (BioGRID) [PMID 29643511]; UBE2N (BioGRID) [PMID 20023648, 27259994]; UBE3A (IntAct/BioGRID) [PMID 21493713, 22645313, 25476789, 29426014, 30257870, 30279242]; UBR4 (BioGRID) [PMID 29511261]; UCHL5 (BioGRID) [PMID 26186194]; UPF1 (BioGRID) [PMID 29511261]; URI1 (BioGRID) [PMID 25476789]; USP16 (IntAct/BioGRID) [PMID 19615732, 25305019, 28514442, 30279242, 33961781]; USP19 (IntAct/BioGRID) [PMID 19615732]; USP20 (IntAct/BioGRID) [PMID 19615732, 25326330, 25355518, 25476789, 29426014, 30279242]; USP33 (BioGRID) [PMID 31427565]; USP42 (IntAct/BioGRID) [PMID 19615732]; VDAC2 (BioGRID) [PMID 25476789].
HERC2 interacts with VIRMA (BioGRID) [PMID 29507755]; WDR20 (IntAct) [PMID 29426014]; WDR24 (IntAct/BioGRID) [PMID 25476789, 29426014]; WDR48 (IntAct) [PMID 29426014]; WDR59 (IntAct/BioGRID) [PMID 25476789, 29426014]; WDR62 (BioGRID) [PMID 25476789]; WRN (BioGRID) [PMID 30279242]; XPA (IntAct/DIP/BioGRID) [PMID 20304803, 23178497, 33961781]; XPO1 (BioGRID) [PMID 29511261]; ZBTB5 (IntAct/BioGRID) [PMID 25476789, 29426014]; ZCCHC10 (BioGRID) [PMID 33961781]; ZCCHC17 (BioGRID) [PMID 29511261]; ZDHHC17 (BioGRID) [PMID 25476789]; ZFYVE9 (BioGRID) [PMID 25476789]; ZG16B (BioGRID) [PMID 25476789]; ZNF286A (IntAct/BioGRID) [PMID 28514442, 33961781]; ZNF451 (BioGRID) [PMID 33961781]; ZNF622 (BioGRID) [PMID 29511261]; ZNF669 (BioGRID) [PMID 33961781]; ZNRD2 (IntAct/BioGRID) [PMID 22261722, 28514442, 33961781]; ZRANB1 (IntAct/BioGRID) [PMID 19615732, 33853758].
HERC2 is in a complex with MAPK6 (CORUM) [PMID 22645313]; NEURL4 (CORUM) [PMID 22645313]; SIRT1 (CORUM) [PMID 27259994]; UBE3A (CORUM) [PMID 22645313].